Structure: adult Drosulfakinin neuron
Species: Drosophila melanogaster
Database: Alliance of Genome Resources curated wild-type expression
Description: Any adult neuron that expresses the neuropeptide Drosulfakinin (Dsk).
Identifier: FBbt:00048999
Synonyms: adult DPC; adult dsk neuron; adult DSK-producing cell; adult Dsk-producing neuron
Parent terms: is a adult neuron; is a Drosulfakinin neuron
Child terms with annotated genes: adult Drosulfakinin neuron of pars intercerebralis (1); adult Drosulfakinin MP1 neuron (2); adult Drosulfakinin MP3 neuron (2)

Genes expressed here (1):
- Dsk (Drosulfakinin): (adult stage, immunohistochemistry) PMID:31628317; (adult stage, in situ reporter) PMID:31628317; 1 more

Further genes annotated to more specific terms (1):
- fru (fruitless)
